# Cellular Respiration (GO:0045333)

Organism: Homo sapiens
Source: Enrichr library GO Biological Process 2026
Set type: genes annotated to a Gene Ontology biological process
Resource: http://www.geneontology.org/

Genes (95):
- ATP5F1D (ATP synthase F1 subunit delta)
- BLOC1S1 (biogenesis of lysosomal organelles complex 1 subunit 1)
- CHCHD5 (coiled-coil-helix-coiled-coil-helix domain containing 5)
- COX4I1 (cytochrome c oxidase subunit 4I1)
- COX4I2 (cytochrome c oxidase subunit 4I2)
- COX5A (cytochrome c oxidase subunit 5A)
- COX5B (cytochrome c oxidase subunit 5B)
- COX6A1 (cytochrome c oxidase subunit 6A1)
- COX6B1 (cytochrome c oxidase subunit 6B1)
- COX6C (cytochrome c oxidase subunit 6C)
- COX7A2 (cytochrome c oxidase subunit 7A2)
- COX7B (cytochrome c oxidase subunit 7B)
- COX7C (cytochrome c oxidase subunit 7C)
- COX8A (cytochrome c oxidase subunit 8A)
- COXFA4 (cytochrome c oxidase associated subunit FA4)
- CYC1 (cytochrome c1)
- CYCS (cytochrome c, somatic)
- ETFA (electron transfer flavoprotein subunit alpha)
- ETFB (electron transfer flavoprotein subunit beta)
- ETFDH (electron transfer flavoprotein dehydrogenase)
- HCCS (holocytochrome c synthase)
- LYRM7 (LYR motif containing 7)
- MDH2 (malate dehydrogenase 2)
- MFN2 (mitofusin 2)
- MT-CO1 (mitochondrially encoded cytochrome c oxidase I)
- MT-CO2 (mitochondrially encoded cytochrome c oxidase II)
- MT-CO3 (mitochondrially encoded cytochrome c oxidase III)
- MT-CYB (mitochondrially encoded cytochrome b)
- MT-ND1 (mitochondrially encoded NADH dehydrogenase 1)
- MT-ND2 (mitochondrially encoded NADH dehydrogenase 2)
- MT-ND3 (mitochondrially encoded NADH dehydrogenase 3)
- MT-ND4 (mitochondrially encoded NADH dehydrogenase 4)
- MT-ND4L (mitochondrially encoded NADH 4L dehydrogenase)
- MT-ND5 (mitochondrially encoded NADH dehydrogenase 5)
- MT-ND6 (mitochondrially encoded NADH dehydrogenase 6)
- MTFR1 (mitochondrial fission regulator 1)
- MTFR1L (mitochondrial fission regulator 1 like)
- MTFR2 (mitochondrial fission regulator 2)
- MTLN (mitoregulin)
- NDUFA1 (NADH:ubiquinone oxidoreductase subunit A1)
- NDUFA10 (NADH:ubiquinone oxidoreductase subunit A10)
- NDUFA11 (NADH:ubiquinone oxidoreductase subunit A11)
- NDUFA12 (NADH:ubiquinone oxidoreductase subunit A12)
- NDUFA13 (NADH:ubiquinone oxidoreductase subunit A13)
- NDUFA2 (NADH:ubiquinone oxidoreductase subunit A2)
- NDUFA3 (NADH:ubiquinone oxidoreductase subunit A3)
- NDUFA5 (NADH:ubiquinone oxidoreductase subunit A5)
- NDUFA6 (NADH:ubiquinone oxidoreductase subunit A6)
- NDUFA7 (NADH:ubiquinone oxidoreductase subunit A7)
- NDUFA8 (NADH:ubiquinone oxidoreductase subunit A8)
- NDUFA9 (NADH:ubiquinone oxidoreductase subunit A9)
- NDUFAB1 (NADH:ubiquinone oxidoreductase subunit AB1)
- NDUFB1 (NADH:ubiquinone oxidoreductase subunit B1)
- NDUFB10 (NADH:ubiquinone oxidoreductase subunit B10)
- NDUFB11 (NADH:ubiquinone oxidoreductase subunit B11)
- NDUFB2 (NADH:ubiquinone oxidoreductase subunit B2)
- NDUFB3 (NADH:ubiquinone oxidoreductase subunit B3)
- NDUFB4 (NADH:ubiquinone oxidoreductase subunit B4)
- NDUFB5 (NADH:ubiquinone oxidoreductase subunit B5)
- NDUFB6 (NADH:ubiquinone oxidoreductase subunit B6)
- NDUFB7 (NADH:ubiquinone oxidoreductase subunit B7)
- NDUFB8 (NADH:ubiquinone oxidoreductase subunit B8)
- NDUFB9 (NADH:ubiquinone oxidoreductase subunit B9)
- NDUFC1 (NADH:ubiquinone oxidoreductase subunit C1)
- NDUFC2 (NADH:ubiquinone oxidoreductase subunit C2)
- NDUFS1 (NADH:ubiquinone oxidoreductase core subunit S1)
- NDUFS2 (NADH:ubiquinone oxidoreductase core subunit S2)
- NDUFS3 (NADH:ubiquinone oxidoreductase core subunit S3)
- NDUFS4 (NADH:ubiquinone oxidoreductase subunit S4)
- NDUFS5 (NADH:ubiquinone oxidoreductase subunit S5)
- NDUFS6 (NADH:ubiquinone oxidoreductase subunit S6)
- NDUFS7 (NADH:ubiquinone oxidoreductase core subunit S7)
- NDUFS8 (NADH:ubiquinone oxidoreductase core subunit S8)
- NDUFV1 (NADH:ubiquinone oxidoreductase core subunit V1)
- NDUFV2 (NADH:ubiquinone oxidoreductase core subunit V2)
- NDUFV3 (NADH:ubiquinone oxidoreductase subunit V3)
- NR4A3 (nuclear receptor subfamily 4 group A member 3)
- OXA1L (OXA1L mitochondrial inner membrane insertase)
- PPARGC1A (PPARG coactivator 1 alpha)
- SDHA (succinate dehydrogenase complex flavoprotein subunit A)
- SDHAF4 (succinate dehydrogenase complex assembly factor 4)
- SDHB (succinate dehydrogenase complex iron sulfur subunit B)
- SDHC (succinate dehydrogenase complex subunit C)
- SIRT3 (sirtuin 3)
- SLC25A13 (solute carrier family 25 member 13)
- SLC25A14 (solute carrier family 25 member 14)
- SURF1 (SURF1 cytochrome c oxidase assembly factor)
- UQCR10 (ubiquinol-cytochrome c reductase, complex III subunit X)
- UQCR11 (ubiquinol-cytochrome c reductase, complex III subunit XI)
- UQCRB (ubiquinol-cytochrome c reductase binding protein)
- UQCRC1 (ubiquinol-cytochrome c reductase core protein 1)
- UQCRC2 (ubiquinol-cytochrome c reductase core protein 2)
- UQCRFS1 (ubiquinol-cytochrome c reductase, Rieske iron-sulfur polypeptide 1)
- UQCRH (ubiquinol-cytochrome c reductase hinge protein)
- UQCRQ (ubiquinol-cytochrome c reductase complex III subunit VII)
